Organism: Homo sapiens
Source: Alliance of Genome Resources disease annotations
Evidence codes: IAGP association of genotype and phenotype

Associated genes (1):
- CARMIL2 (capping protein regulator and myosin 1 linker 2): implicated, IAGP

Disease: immunodeficiency 58
A combined T cell and B cell immunodeficiency characterized by defective T-cell function with decreased Treg cells and deficient CD3/CD28 costimulation responses in both CD4+ and CD8+ T cells, variable impairment in B-cell function, early-onset skin lesions, recurrent respiratory infections or allergies, and chronic persistent infections that has material basis in homozygous or compound heterozygous mutation in the CARMIL2 gene on chromosome 16q22.1.
Identifier: DOID:0111984
Synonyms: IMD58; severe combined immunodeficiency due to CARMIL2 deficiency
Parent terms: is a autosomal recessive disease; is a combined T cell and B cell immunodeficiency
